cellular response to cadmium ion
Candida dubliniensis CD36, Gene Ontology annotations

Any process that results in a change in state or activity of a cell (in terms of movement, secretion, enzyme production, gene expression, etc.) as a result of a cadmium (Cd) ion stimulus.

Identifier: GO:0071276
Synonyms: cellular response to cadmium
Parent terms: is a response to cadmium ion; is a cellular response to metal ion
Child terms with annotated genes: cellular detoxification of cadmium ion (3)
Aspect: biological process
Evidence codes: IEA electronic annotation

Genes annotated directly (2):
- GSH2 (glutathione synthase): acts upstream of or within, IEA
- ADE12 (adenylosuccinate synthase): acts upstream of or within, IEA

Further genes annotated to more specific terms (2):
CD36_16990 YCF1
